GO term: actin cytoskeleton organization
Species: Xenopus laevis
Database: Gene Ontology annotations
Description: A process that is carried out at the cellular level which results in the assembly, arrangement of constituent parts, or disassembly of cytoskeletal structures comprising actin filaments and their associated proteins.
Identifier: GO:0030036
Synonyms: actin cytoskeleton organisation
Parent terms: is a cytoskeleton organization; is a actin filament-based process
Child terms with annotated genes: actin filament organization (60); cortical actin cytoskeleton organization (5); actomyosin structure organization (17)
Aspect: biological process
Evidence codes: IEA electronic annotation; IMP mutant phenotype; ISS sequence or structural similarity

Genes annotated directly (4):
- phactr4.L (phosphatase and actin regulator 4 L homeolog): acts upstream of or within, ISS; IEA
- phactr4.S (phosphatase and actin regulator 4 S homeolog): acts upstream of or within, ISS; IEA
- ralb.L (v-ral simian leukemia viral oncogene homolog B L homeolog): acts upstream of or within, IMP PMID:10328920; IMP PMID:15511640
- ralbp1.S (ralA binding protein 1 S homeolog): acts upstream of or within, IMP PMID:15511640

Genes annotated directly: acts upstream of or within, IEA (48):
- parva.L (parvin alpha L homeolog)
- cfl2.L (cofilin 2 (non-muscle) L homeolog)
- diaph3.L (diaphanous related formin 3 L homeolog)
- wasf3.L (WAS protein family member 3 L homeolog)
- rock1.L (Rho-associated, coiled-coil containing protein kinase 1 L homeolog)
- rhoj.L (ras homolog family member J L homeolog)
- parvg.S (parvin gamma S homeolog)
- rhoq.L (ras homolog family member Q L homeolog)
- cfl1.L (cofilin 1 (non-muscle) L homeolog)
- rock1.S (Rho-associated, coiled-coil containing protein kinase 1 S homeolog)
- cdc42ep2.L (CDC42 effector protein 2 L homeolog)
- pfn1.L (profilin 1 L homeolog)
- flnc.L (filamin C L homeolog)
- diaph1.L (diaphanous related formin 1 L homeolog)
- fmnl2.L (formin like 2 L homeolog)
- rhoq.S (ras homolog family member Q S homeolog)
- lmod2.S (leiomodin 2 S homeolog)
- wasf2.S (WAS protein family member 2 S homeolog)
- cfl2.S (cofilin 2 (non-muscle) S homeolog)
- rock2.S (Rho-associated, coiled-coil containing protein kinase 2 S homeolog)
- cfl1.S (cofilin 1 (non-muscle) S homeolog)
- lmod2.L (leiomodin 2 L homeolog)
- capzb.S (capping actin protein of muscle Z-line subunit beta S homeolog)
- daam2.S (dishevelled associated activator of morphogenesis 2 S homeolog)
- flnb.L (filamin B L homeolog)
- daam1.S (dishevelled associated activator of morphogenesis 1 S homeolog)
- wasf1.L (WASP family member 1 L homeolog)
- xirp2.L (xin actin binding repeat containing 2 L homeolog)
- rock2.L (Rho-associated, coiled-coil containing protein kinase 2 L homeolog)
- pfn1.S (profilin 1 S homeolog)
- fmnl1.L (formin like 1 L homeolog)
- xirp2.S (xin actin binding repeat containing 2 S homeolog)
- wasf1.S (WASP family member 1 S homeolog)
- pfn2.L (profilin 2 L homeolog)
- wasf2.L (WAS protein family member 2 L homeolog)
- capzb.L (capping actin protein of muscle Z-line subunit beta L homeolog)
- inf2.L (inverted formin, FH2 and WH2 domain containing L homeolog)
- pacsin2.S (protein kinase C and casein kinase substrate in neurons 2 S homeolog)
- xirp1.L (xin actin binding repeat containing 1 L homeolog)
- parvb.S (parvin beta S homeolog)
- inf2.S (inverted formin, FH2 and WH2 domain containing S homeolog)
- parva.S (parvin alpha S homeolog)
- rhoj.S (ras homolog family member J S homeolog)
- flnc.S (filamin C S homeolog)
- daam1.L (dishevelled associated activator of morphogenesis 1 L homeolog)
- fmnl3.S (formin like 3 S homeolog)
- wasf3.S (WAS protein family member 3 S homeolog)
- diaph2.L (diaphanous related formin 2 L homeolog)

Genes annotated directly: acts upstream of or within, ISS (5):
- fscn1.L (fascin actin-bundling protein 1 L homeolog)
- mrtfa.S (myocardin related transcription factor A S homeolog)
- phactr1.S (phosphatase and actin regulator 1 S homeolog)
- ralb.S (v-ral simian leukemia viral oncogene homolog B S homeolog)
- srf.L (serum response factor L homeolog)

Further genes annotated to more specific terms (70):
actn1.L actn1.S adprhl1.L adprhl1.S arpc1a.S arpc1b.L arpc1b.S arpc2.L arpc3.L arpc3.S arpc5.L arpc5l.L arpc5l.S brk1.L brk1.S catip.L cav1.L cnn1.S cnn2.L cnn2.S cnn3.L cnn3.S cul3.L cul3.S dstn.L
dstn.S epb41.L epb41.S epb41l2.L epb41l3.L evl.L evl.S fam171a1.L fmn1.L fscn1.S fscn2.L fscn2.S gja8.L gpr4l.L lcp1.L lcp1.S limch1.L limch1.S lmo7.L pacsin1.S pls1.L pls1.S pls3.L rac1.L rflna.L
rflna.S rflnb.L rflnb.S rhof.L rhof.S sfrp5.L spire1.L spire1.S spire2.L spire2.S tmsb4x.L tnfaip1.L vasp.L was.L was.S washc1.L wasl.L wasl.S wasll.L wasll.S
